Organism: Mus musculus
Source: miEAA, GO Annotations indirect mature

microRNAs (115):
mmu-miR-466m-3p mmu-miR-466n-3p mmu-miR-3967 mmu-miR-375-3p mmu-miR-686 mmu-miR-30e-5p mmu-miR-15a-5p mmu-miR-139-5p mmu-miR-758-3p mmu-let-7b-5p mmu-miR-30a-5p mmu-miR-181c-5p mmu-miR-1264-3p mmu-miR-674-5p mmu-miR-1a-3p mmu-miR-5112 mmu-miR-340-5p mmu-miR-546 mmu-miR-1930-5p mmu-miR-181b-5p mmu-miR-495-3p mmu-miR-30c-5p mmu-miR-1894-5p mmu-miR-466e-5p mmu-miR-190a-5p
mmu-miR-3970 mmu-miR-3473a mmu-miR-1912-3p mmu-miR-466i-3p mmu-miR-466l-5p mmu-miR-466d-5p mmu-miR-344d-3p mmu-miR-501-3p mmu-miR-466l-3p mmu-miR-3572-3p mmu-miR-882 mmu-miR-362-3p mmu-miR-511-3p mmu-miR-1927 mmu-miR-3108-5p mmu-miR-324-3p mmu-miR-377-3p mmu-miR-1981-5p mmu-miR-466p-5p mmu-miR-3470a mmu-miR-206-3p mmu-miR-185-5p mmu-miR-543-3p mmu-miR-181d-5p mmu-miR-29a-3p
mmu-miR-434-3p mmu-miR-3064-5p mmu-miR-1896 mmu-miR-124-3p mmu-miR-9-5p mmu-miR-500-3p mmu-miR-344e-3p mmu-miR-34b-5p mmu-miR-374c-5p mmu-miR-150-5p mmu-miR-129-2-3p mmu-miR-664-3p mmu-miR-129-5p mmu-miR-466k mmu-miR-181a-5p mmu-miR-7b-5p mmu-miR-19b-3p mmu-miR-3085-3p mmu-miR-1195 mmu-miR-136-5p mmu-miR-5127 mmu-miR-34a-5p mmu-miR-1198-3p mmu-miR-466f-3p mmu-miR-677-5p
mmu-miR-1192 mmu-miR-106a-5p mmu-miR-369-3p mmu-miR-467f mmu-miR-466a-5p mmu-miR-466i-5p mmu-miR-1306-3p mmu-miR-1971 mmu-miR-17-5p mmu-miR-30b-5p mmu-miR-30d-5p mmu-miR-672-5p mmu-miR-346-5p mmu-miR-374b-5p mmu-miR-5121 mmu-miR-1198-5p mmu-miR-301b-3p mmu-miR-690 mmu-miR-24-3p mmu-miR-329-3p mmu-miR-26a-5p mmu-miR-290a-3p mmu-miR-122-5p mmu-miR-350-3p mmu-miR-384-5p
mmu-miR-20a-5p mmu-miR-155-5p mmu-miR-129-1-3p mmu-miR-466o-3p mmu-miR-1187 mmu-miR-3473d mmu-miR-20b-5p mmu-miR-410-3p mmu-miR-669f-3p mmu-miR-149-5p mmu-miR-568 mmu-miR-3089-5p mmu-miR-541-5p mmu-miR-223-3p mmu-miR-142a-3p

microRNA set: positive regulation of stem cell population maintenance (GO:1902459)
